type 2A serotonin receptor binding
Rattus norvegicus, Gene Ontology annotations

Binding to a type 2A serotonin receptor.

Identifier: GO:0031826
Synonyms: 5-hydroxytryptamine 2A receptor binding
Parent terms: is a G protein-coupled serotonin receptor binding
Aspect: molecular function
Evidence codes: IPI physical interaction

Genes annotated directly (1):
- Arrb2 (arrestin, beta 2): enables, IPI with RGD:734107 PMID:19919577

Shown not to apply (1):
- Arrb2 : enables, IPI with Htr2a PMID:19919577
